Cell type: Cancer cell, Bile duct, Cholangiocarcinoma
Species: Homo sapiens
Database: CellMarker 2.0
Cell Ontology: CL:0001064
Papers: Dependency of Cholangiocarcinoma on Cyclin D-Dependent Kinase Activity. Hepatology (Baltimore, Md.) 2019 (PMID 31077409)
Tissue: Bile duct
Condition: Cholangiocarcinoma

Marker genes (1):
- KRT19 (keratin 19): reported as CK19; experiment (PMID 31077409)
